KCNJ3 (Homo sapiens): relations recorded in curated interaction databases

KCNJ3 interacts with ADRB2 (BioGRID) [PMID 12297500]; CRK (IntAct/BioGRID) [PMID 35044719]; DDX39A (BioGRID) [PMID 32393512]; DRD2 (BioGRID) [PMID 12297500]; DRD4 (BioGRID) [PMID 12297500]; GABBR1 (BioGRID) [PMID 16809021]; GNB1 (BioGRID/HPRD) [PMID 9108307, 12743112]; GNGT2 (HPRD) [PMID 9108307]; HNRNPL (BioGRID) [PMID 28611215]; KCNJ5 (IntAct/BioGRID/HPRD) [PMID 9108307, 11741896, 12297500, 28514442, 33961781]; KCNJ6 (HPRD) [PMID 8929423, 12297500]; KCNJ9 (HPRD) [PMID 12297500].
KCNJ3 is in a complex with KCNJ5 (IntAct) [PMID 9478984, 9765280, 14681455].